Transcription factor: BPTF (bromodomain PHD finger transcription factor)
Species: Homo sapiens
Database: TFLink, small-scale evidence

Targets (2):
- HOXC8 (homeobox C8): inferred by curator [TRRUST]; PMID 16728976, 29087512
- SMAD4 (SMAD family member 4): inferred by curator [ORegAnno]; PMID 21421563, 26578589
